Gene set: H322 Unclassified Unclassified 30609389
Species: Homo sapiens
Database: Enrichr library SubCell BarCode
Set type: proteins located in a subcellular compartment
Resource: http://www.subcellbarcode.org/

Genes (635):
A1BG, ABCC4, ABHD2, ACAN, ADAMDEC1, ADAMTS1, ADD2, ADGRG2, ADH1B, AFDN, AGL, AGO4, AKIRIN1, AKIRIN2, ALOX5, ALPP, AMOTL1, ANKFY1, ANKRD26, ANKRD27, ANKRD40, ANOS1, AOC3, AP1S3, AP2S1,
API5, APOC1, ARB2A, ARHGAP10, ARHGAP21, ARHGAP23, ARHGEF4, ARID5A, ARL6IP4, ARNT, ARRDC1, ASF1B, ATP23, ATP2B3, ATXN1L, ATXN2, AZGP1, BCAM, BCHE, BCL2, BCL6, BCL7B, BMP6, BMP7, BNIP3L,
BPIFA1, BRD10, BRF1, BRI3, BST2, BTBD2, BTBD3, C11orf65, C1QA, C1QTNF6, C2CD5, C5, C5orf63, C6, C7, C9orf40, CALD1, CBARP, CC2D2A, CCDC12, CCDC18, CCER2, CCN2, CCN5, CCP110,
CD14, CD163, CD164, CD74, CDC42, CDC7, CDNF, CEACAM19, CENPH, CEP131, CEP135, CEP85L, CES3, CFD, CFH, CFP, CHCHD10, CISD3, CIT, CLC, CLDN1, CLDN4, CLDN7, CLEC11A, CLINT1,
CLN5, CLU, CMTM6, CNOT10, CNOT11, CNOT8, CNOT9, COA4, COL12A1, COL14A1, COL16A1, COL18A1, COL4A1, COL4A2, COL5A2, COL6A1, COL6A2, COL8A1, COMP, COQ5, COQ6, COX15, CPA4, CPVL, CREB1,
CSF1R, CSNK1G1, CSRP1, CSRP2, CST3, CTSA, CTSG, CTSH, CTSL, CTSO, CTSZ, CXXC5, CYFIP2, CYP27B1, DCAF12, DCD, DCLRE1B, DCN, DELE1, DGCR6L, DGKD, DGUOK, DISP1, DLG1, DMAC1,
DMD, DNAJB6, DNASE2, DNLZ, DOCK10, DOCK2, DSC1, DSG1, DSP, EBI3, EEIG2, EFEMP2, EFNA1, EFR3B, EIF2B2, EIF2B3, EIF2B4, EIF3J, EIF5B, ELF3, EMILIN1, ENKD1, ENTPD1, ENTR1, EPB42,
ERAL1, ERCC1, ERFE, EVI5, EWSR1, EXO1, F2R, F5, F9, FAM161A, FAM171A2, FAM199X, FAM20C, FANCC, FAS, FBLN1, FBLN2, FBN1, FCGBP, FCGRT, FERMT3, FGA, FGB, FGG, FHL2,
FIRRM, FLG, FLNB, FLNC, FMC1-LUC7L2, FMOD, FN1, FOLR2, FOXA2, FOXJ3, FRMD6, FRZB, FSTL1, FTL, GAREM2, GAS2L3, GEMIN4, GFAP, GGH, GLB1, GLMP, GLRX2, GNAL, GNB4, GPA33,
GPRASP2, GPRC5B, GPX1, GPX3, GRN, GSTM3, GSTP1, GTF2E1, GTF2E2, GTF2I, GTPBP6, GTSE1, GULP1, HAAO, HAT1, HBB, HBD, HDAC11, HDHD3, HELQ, HERC5, HIC2, HLA-DPB1, HLA-DQA1, HLA-DRA,
HOMER1, HP, HRNR, HSPG2, HTRA1, IGFBP2, IGHD, IGHG2, IGHG3, IGHG4, IGHV1OR15-1, IGHV3-13, IGHV3OR16-12, IGHV4-31, IGHV4-4, IGHV5-51, IGKV1-5, IGLL1, IGLV2-8, IGLV3-9, IGLV4-69, IL10RB, IMMP2L, INSL4, IQCC,
ISCA2, ITGA2B, ITGAM, ITGAX, ITGB2, ITIH5, ITPKA, KBTBD6, KCTD2, KDM4D, KIAA0232, KIAA1217, KIAA1671, KIF23, KLF10, KLHDC3, KLHL8, KPNA7, KRT1, KRT12, KRT14, KRT16, KRT17, KRT2, KRT31,
KRT32, KRT33B, KRT35, KRT6A, KRT6B, KRT73, KRT85, KRT86, KRT9, LAMA4, LBP, LEMD2, LIMA1, LINC02089, LIPA, LORICRIN, LOXL1, LPA, LSM2, LTBP2, LTBP4, LY96, LYZ, MAN2B1, MAOB,
MAP3K15, MAP4K4, MARCKS, MARK2, MCAM, MCF2L, MED11, MED28, MEF2C, MEPE, METRNL, METTL1, MFAP2, MFAP4, MFGE8, MGST1, MICA, MICALL2, MIGA2, MINDY1, MKRN2, MMP11, MMP12, MMP14, MMP9,
MPO, MPV17L2, MRFAP1, MSANTD4, MSN, MT2A, MTARC1, MTCL1, MTF1, MTFMT, MUTYH, MYLK, MYO5A, MYO5B, NABP1, NACA2, NAPRT, NCCRP1, NCR3LG1, NDST2, NDUFA3, NECTIN1, NEIL3, NF2, NFIX,
NHLRC3, NICOL1, NID1, NIN, NKX2-1, NLK, NNMT, NOS1AP, NR1H2, NR2F1, NRIP1, NUDT13, NUDT7, NUDT8, NYNRIN, OPA3, ORM1, OSBP, OSBPL3, OXLD1, P2RY1, PACSIN3, PALM3, PAPOLA, PARD6G,
PCCA, PCDHAC2, PCNA, PCOLCE, PDE10A, PDGFA, PDLIM3, PDLIM4, PDLIM7, PEAK1, PECAM1, PEG3, PHETA1, PIAS2, PIEZO1, PIP, PIP5K1C, PKP1, PKP2, PLBD1, PLBD2, PLD2, PLEKHA3, PLEKHA7, PLEKHA8,
PLEKHB2, PLEKHG5, PLG, POLH, POLR2L, POM121C, POMT2, POSTN, PPIC, PPM1K, PPP1CC, PPP1R26, PPP1R9A, PPT1, PRCP, PRELID3B, PRSS22, PRXL2C, PSRC1, PTBP3, PTGIS, PTPMT1, PTPN3, PTPRF, PTPRK,
PUS1, PUS10, PYCARD, PYROXD2, R3HDM4, RAB11FIP1, RAB11FIP5, RAC1, RAC2, RACGAP1, RAD54B, RAD54L, RAD9A, RALGPS1, RASSF8, RBIS, RBM43, RBM48, RFX2, RGS19, RHOV, RMND5A, RNF111, RNF121, RNF217,
RPA2, RPA3, RPAIN, RPTOR, RPUSD3, RRAGC, RUBCN, RUNX3, RUSC1, RXRB, RYK, S100A3, S100A4, SAA4, SACK1A, SACS, SBSN, SCGB1A1, SCPEP1, SCYL3, SDF4, SEBOX, SEC16A, SELENOP, SEMA3F,
SERPINA4, SERPINA5, SERPINB12, SERPIND1, SERPINE1, SERPINF2, SETMAR, SFXN2, SGCD, SHANK3, SHB, SHOC2, SIL1, SIPA1L3, SIVA1, SIX5, SLC25A26, SLC25A36, SLC25A38, SLC35E2B, SLC45A4, SLC4A1, SLPI, SMG6, SMIM13,
SMTN, SNTB1, SNTB2, SOD3, SOX2, SP6, SPATA13, SPIDR, SPIRE1, SPTBN2, STAB1, STRADB, STX2, SULF1, SUMO3, SUPT7L, SYNPO, SYNPO2, SYT16, TACC1, TAGLN, TAP2, TATDN2, TBC1D23, TCF3,
TEAD4, TFPI2, TGFB1I1, TGFBI, TGM1, TGM3, THAP1, THAP6, THBS1, THBS2, THYN1, TIGD1, TIGD5, TIMP2, TIMP3, TINAGL1, TMEM218, TMEM50B, TMEM63C, TNC, TNFRSF11B, TOP2A, TPRN, TRIB1, TRIB3,
TRIM41, TRPM4, TRPT1, TTC22, TTC33, TTN, TUBD1, TULP3, TXLNG, TYMP, UBBP4, UBTF, ULBP2, UNC45B, UNG, UPF2, UQCR10, USF1, VEGFB, VEGFC, VIM, VPS54, VRK3, VWA1, WASHC2A,
WDR11, WEE1, WNK2, YEATS4, YJU2, YTHDF2, ZBTB12, ZBTB34, ZFP14, ZFPM1, ZFYVE21, ZKSCAN1, ZMYM6, ZNF213, ZNF250, ZNF251, ZNF260, ZNF281, ZNF362, ZNF367, ZNF415, ZNF446, ZNF496, ZNF503, ZNF507,
ZNF551, ZNF565, ZNF569, ZNF586, ZNF587B, ZNF658, ZNF740, ZNF746, ZRANB2, ZSWIM3
